Arachnoid Cysts
Homo sapiens, Rat Genome Database disease ontology annotations

Intracranial or spinal cavities containing a cerebrospinal-like fluid, the wall of which is composed of arachnoidal cells. They are most often developmental or related to trauma. Intracranial arachnoid cysts usually occur adjacent to arachnoidal cistern and may present with HYDROCEPHALUS; HEADACHE; SEIZURES; and focal neurologic signs. (From Joynt, Clinical Neurology, 1994, Ch44, pp105-115)

Identifier: DOID:9007612
Synonyms: Arachnoid Cyst; Arachnoid Diverticula; Arachnoid Diverticulas; Intracranial Arachnoid Cyst; Intracranial Arachnoid Cysts; Leptomeningeal Cyst
Parent terms: is a Central Nervous System Cysts
Child terms with annotated genes: Chudley-Mccullough syndrome (2)
Evidence codes: IAGP association of genotype and phenotype

Genes annotated directly (26):
- SACS (sacsin molecular chaperone): IAGP from ClinVar PMID:25741868
- COL4A1 (collagen type IV alpha 1 chain): IAGP from ClinVar PMID:25741868
- HDAC8 (histone deacetylase 8): IAGP from ClinVar; IAGP from ClinVar PMID:20301283
- ARX (aristaless related homeobox): IAGP from ClinVar PMID:12874405; IAGP from ClinVar PMID:25741868
- CHD7 (chromodomain helicase DNA binding protein 7): IAGP from ClinVar PMID:25741868
- ATP8A2 (ATPase phospholipid transporting 8A2): IAGP from ClinVar PMID:25741868
- MRPS34 (mitochondrial ribosomal protein S34): IAGP from ClinVar PMID:25741868
- ARID1B (AT-rich interaction domain 1B): IAGP from ClinVar PMID:25741868
- TRAPPC9 (trafficking protein particle complex subunit 9): IAGP from ClinVar PMID:25741868
- COASY (Coenzyme A synthase): IAGP from ClinVar PMID:25741868
- MYO7A (myosin VIIA): IAGP from ClinVar PMID:15121790
- ACSF3 (acyl-CoA synthetase family member 3): IAGP from ClinVar PMID:25741868
- DONSON (DNA replication fork stabilization factor DONSON): IAGP from ClinVar PMID:25741868
- PURA (purine rich element binding protein A): IAGP from ClinVar PMID:25741868
- TRAPPC11 (trafficking protein particle complex subunit 11): IAGP from ClinVar PMID:25741868
- BCKDK (branched chain keto acid dehydrogenase kinase): IAGP from ClinVar PMID:25741868
- SCN2A (sodium voltage-gated channel alpha subunit 2): IAGP from ClinVar PMID:25741868
- NHS (NHS actin remodeling regulator): IAGP from ClinVar PMID:14564667
- TSC2 (TSC complex subunit 2): IAGP from ClinVar PMID:10205261
- FGFR2 (fibroblast growth factor receptor 2): IAGP from ClinVar PMID:10067911
- SLC2A10 (solute carrier family 2 member 10): IAGP from ClinVar PMID:16550171
- KIF7 (kinesin family member 7): IAGP from ClinVar PMID:19666503
- PIGN (phosphatidylinositol glycan anchor biosynthesis class N): IAGP from ClinVar PMID:28492532
- SALL1 (spalt like transcription factor 1): IAGP from ClinVar PMID:28492532
- LRP5 (LDL receptor related protein 5): IAGP from ClinVar PMID:25741868
- DDX3X (DEAD-box helicase 3 X-linked): IAGP from ClinVar PMID:25741868

Genes annotated directly: IAGP from ClinVar (10):
- AFG2A (AAA ATPase AFG2A)
- ATP1A3 (ATPase Na+/K+ transporting subunit alpha 3)
- BDP1 (BDP1 general transcription factor IIIB subunit)
- BOD1 (biorientation of chromosomes in cell division 1)
- DNMT3A (DNA methyltransferase 3 alpha)
- EFTUD2 (elongation factor Tu GTP binding domain containing 2)
- IL1RAPL1 (interleukin 1 receptor accessory protein like 1)
- KCNT2 (potassium sodium-activated channel subfamily T member 2)
- RAC1 (Rac family small GTPase 1)
- SMARCC2 (SWI/SNF related BAF chromatin remodeling complex subunit C2)

Further genes annotated to more specific terms (2):
GPSM2 SPTB
